# histone acetyltransferase complex

Organism: Drosophila melanogaster
Source: Gene Ontology annotations
Aspect: cellular component
Evidence codes: IBA biological aspect of ancestor; IDA direct assay; IEA electronic annotation; IMP mutant phenotype; IPI physical interaction; ISS sequence or structural similarity

A protein complex that possesses histone acetyltransferase activity.

Genes annotated directly (15):
- Nipped-A (Nipped-A): part of, IDA PMID:12697829; IPI with pont PMID:15528408
- Gas41 (Gas41): part of, IPI with pont PMID:15528408
- nej (nejire): part of, IDA PMID:14979030; IBA
- E(Pc) (Enhancer of Polycomb): part of, IPI with pont PMID:15528408
- MRG15 (MORF-related gene 15): part of, IPI with pont PMID:15528408
- dom (domino): part of, IPI with pont PMID:15528408
- Ada3 (transcriptional Adaptor 3): part of, IDA PMID:16428443
- Sbf (SET domain binding factor): part of, IDA PMID:14979030
- Spt3 (Spt3): part of, ISS PMID:10908585
- rept (reptin): part of, IPI with pont PMID:15528408; IEA
- trx (trithorax): part of, IDA PMID:14979030
- Taf10 (TBP-associated factor 10): part of, ISS PMID:10908585
- Ada2b (transcriptional Adaptor 2b): part of, IMP PMID:15340070
- Ing3 (Inhibitor of growth family, member 3): part of, IPI with pont PMID:15528408
- Tip60 (Tat interactive protein 60kDa): part of, IPI with pont PMID:15528408

Genes annotated directly: part of, IEA (5):
- Eaf6 (Esa1-associated factor 6)
- dgt1 (dim gamma-tubulin 1)
- pont (pontin)
- chm (chameau)
- nsl1 (non-specific lethal 1)

Further genes annotated to more specific terms (56):
MrgBP, Sf3b3, Ada1-2, chif, Br140, e(y)2b, Sgf29, Ada1-1, MBD-R2, mof, Bap55, Ada2a, Taf9, Sf3b5, Brd8, CG15160, Taf10b, msl-3, DMAP1, msl-1, Saf6, wda, lncRNA:roX1, CG2652, Spt7,
D12, Ing5, Taf12, CG10931, msl-2, Atac3, Mocs2B, Atac2, Act87E, CG12316, Taf6, YL-1, Hcf, Atxn7, Gcn5, enok, mia, lncRNA:roX2, Atac1, not, Rcd5, ear, NC2beta, Chrac-14, e(y)2,
wds, Spt20, CG1894, Sgf11, Rcd1, mle

Identifier: GO:0000123
Synonyms: histone acetylase complex
Parent terms: is a protein acetyltransferase complex; part of chromatin
Child terms with annotated genes: SAGA-type complex (36); H3 histone acetyltransferase complex (12); H4 histone acetyltransferase complex (35)
